GSK3B (Homo sapiens): relations recorded in curated interaction databases (part 2 of 2)

GSK3B interacts with MASP1 (IntAct/BioGRID) [PMID 21900206]; MAST4 (BioGRID) [PMID 36779422]; MAZ (IntAct/BioGRID) [PMID 29568061]; MCL1 (BioGRID/HPRD) [PMID 16543145, 17387146]; MCM3 (BioGRID) [PMID 30711629]; MCM6 (BioGRID) [PMID 30711629]; MDH1 (BioGRID) [PMID 30711629]; MDH2 (BioGRID) [PMID 30711629]; MDM2 (BioGRID) [PMID 16055726]; MED24 (IntAct/BioGRID) [PMID 21900206]; MEG3 (BioGRID) [PMID 35968358]; MET (BioGRID) [PMID 30711629]; MIA3 (BioGRID) [PMID 36779422]; MICAL1 (IntAct/BioGRID) [PMID 21900206]; MICAL3 (BioGRID) [PMID 36779422]; MID1IP1 (IntAct/BioGRID) [PMID 21900206]; MISP (BioGRID) [PMID 36779422]; MITF (HPRD) [PMID 10587587]; MKI67 (IntAct/BioGRID) [PMID 32707033]; MKNK2 (IntAct/BioGRID) [PMID 32707033]; MOGS (BioGRID) [PMID 30711629]; MPDZ (BioGRID) [PMID 36779422]; MPO (IntAct/BioGRID) [PMID 30824926]; MPP1 (IntAct/BioGRID) [PMID 21900206]; MRPS27 (IntAct/BioGRID) [PMID 32707033].
GSK3B interacts with MRTFA (BioGRID) [PMID 21965288]; MSN (BioGRID) [PMID 30711629]; MTCL1 (BioGRID) [PMID 36779422]; MTCL2 (BioGRID) [PMID 36779422]; MTF2 (IntAct/BioGRID) [PMID 21900206]; MTHFD1 (BioGRID) [PMID 30711629]; MTOR (IntAct/BioGRID) [PMID 21900206]; MTUS1 (BioGRID) [PMID 36779422]; MUC1 (BioGRID/HPRD) [PMID 9819408, 11152665]; MUC5AC (BioGRID) [PMID 30824926]; MVP (BioGRID) [PMID 30711629]; MYC (IntAct/DIP/BioGRID/HPRD) [PMID 11877389, 14563837, 19131971, 20713710, 21150319, 29467282 and 2 more]; MYCN (IntAct) [PMID 17353931]; MYH9 (BioGRID) [PMID 30711629, 31594754, 31754475]; MYL6 (IntAct/BioGRID) [PMID 30824926]; MYO1B (IntAct/BioGRID) [PMID 30711629, 32707033]; MYO1C (IntAct/BioGRID) [PMID 32707033]; MYO9A (BioGRID) [PMID 36779422]; MYOCD (HPRD) [PMID 16141410]; MYOF (BioGRID) [PMID 30711629]; MYPN (BioGRID) [PMID 36779422]; NACA (BioGRID) [PMID 30711629]; NAP1L1 (BioGRID) [PMID 30711629]; NAP1L4 (BioGRID) [PMID 36779422]; NAT9 (IntAct/BioGRID) [PMID 21900206].
GSK3B interacts with NBR1 (IntAct/BioGRID) [PMID 24879152, 29568061, 36779422]; NCL (BioGRID) [PMID 30711629]; NCOA3 (BIND/BioGRID) [PMID 15383283]; NDRG1 (BioGRID) [PMID 26359353]; NDUFA9 (BioGRID) [PMID 30711629]; NDUFS1 (BioGRID) [PMID 30711629]; NEK1 (BioGRID) [PMID 36779422]; NFATC1 (BioGRID) [PMID 27637333]; NFATC2 (BioGRID) [PMID 27637333]; NFE2L1 (BioGRID) [PMID 23623971]; NFE2L2 (BioGRID) [PMID 22751928, 34758851, 35839629]; NFE2L3 (BioGRID) [PMID 26306035]; NFKB1 (BioGRID/HPRD) [PMID 11425860]; NFKB2 (BioGRID) [PMID 36779422]; NHLRC2 (BioGRID) [PMID 30397336]; NHS (BioGRID) [PMID 36779422]; NHSL1 (BioGRID) [PMID 36779422]; NIBAN2 (BioGRID) [PMID 30711629]; NIN (IntAct/BioGRID/HPRD) [PMID 11004522, 15147888, 17139249, 20596670]; NLRP2 (BioGRID) [PMID 30711629]; NONO (BioGRID) [PMID 30711629]; NOTCH1 (BioGRID/HPRD) [PMID 12123574]; NOTCH2 (BioGRID/HPRD) [PMID 12794074]; NOTCH3 (BioGRID) [PMID 21502811]; NPEPPS (BioGRID) [PMID 30711629].
GSK3B interacts with NRBP1 (IntAct/BioGRID) [PMID 21900206]; NSFL1C (IntAct/BioGRID) [PMID 21900206]; NSUN2 (BioGRID) [PMID 30711629]; NUB1 (BioGRID) [PMID 22965877]; NUFIP1 (BioGRID) [PMID 26186194]; NUP205 (IntAct/BioGRID) [PMID 29568061]; OFD1 (IntAct/BioGRID) [PMID 29568061, 36779422]; OGA (IntAct/BioGRID) [PMID 21900206]; OGT (BioGRID/HPRD) [PMID 10753899, 35271311]; OTUB1 (BioGRID) [PMID 30711629]; OTULIN (BioGRID) [PMID 36779422]; P4HB (BioGRID) [PMID 30711629]; PABPC1 (BioGRID) [PMID 30711629]; PACSIN2 (BioGRID) [PMID 30711629]; PAK2 (BioGRID) [PMID 30711629]; PALLD (BioGRID) [PMID 36779422]; PARP1 (BioGRID) [PMID 30711629, 35013556]; PARP10 (BioGRID) [PMID 29515234]; PARP3 (BioGRID) [PMID 30442946]; PASK (BioGRID) [PMID 36779422]; PCM1 (IntAct/BioGRID) [PMID 17139249, 36779422]; PDCD11 (IntAct/BioGRID) [PMID 32707033]; PDCD6IP (BioGRID) [PMID 30711629]; PDCL (BioGRID) [PMID 36779422]; PDE4D (BioGRID) [PMID 20647544].
GSK3B interacts with PDIA3 (BioGRID) [PMID 30711629]; PDIA4 (BioGRID) [PMID 30711629]; PDLIM1 (BioGRID) [PMID 30711629]; PDPK1 (BioGRID) [PMID 34353330]; PDXK (BioGRID) [PMID 30711629]; PEAK1 (BioGRID) [PMID 36779422]; PEX5 (IntAct/BioGRID) [PMID 29568061, 36779422]; PFAS (BioGRID) [PMID 36779422]; PFKFB4 (IntAct/BioGRID) [PMID 21900206]; PFN1 (IntAct/BioGRID) [PMID 30824926]; PHGDH (BioGRID) [PMID 30711629]; PHLPP1 (BioGRID) [PMID 19797085]; PIAS1 (BioGRID) [PMID 26157031]; PICALM (BioGRID) [PMID 36779422]; PIM2 (IntAct/BioGRID) [PMID 21900206]; PKM (BioGRID) [PMID 30711629, 35831314]; PLEC (IntAct/BioGRID) [PMID 32707033]; PLEKHA4 (BioGRID) [PMID 31091453]; PLEKHA5 (BioGRID) [PMID 36779422]; PMAIP1 (IntAct/BioGRID) [PMID 21900206]; POLDIP2 (BioGRID) [PMID 30711629]; POLR2B (IntAct) [PMID 17353931]; PPA1 (BioGRID) [PMID 26484916]; PPARGC1A (BioGRID/HPRD) [PMID 18198341]; PPFIA1 (BioGRID) [PMID 36779422].
GSK3B interacts with PPFIBP1 (BioGRID) [PMID 36736316, 36779422]; PPID (IntAct/DIP) [PMID 20080742]; PPP1CA (IntAct/BioGRID) [PMID 12147701, 23455922, 27880917, 36779422]; PPP1CB (IntAct/BioGRID) [PMID 27880917, 30711629, 36779422]; PPP1CC (IntAct/BioGRID) [PMID 12761178, 27880917]; PPP1R13L (BioGRID) [PMID 36779422]; PPP1R2 (IntAct/BioGRID/HPRD) [PMID 12761178, 23455922, 23602568, 29568061, 36736316, 36779422]; PPP1R2B (BioGRID) [PMID 36736316]; PPP2CA (BioGRID) [PMID 25128526, 26484916, 30711629]; PPP2R5D (BioGRID) [PMID 22893788]; PPP3CA (IntAct/BioGRID) [PMID 29568061, 33961781, 36779422]; PPP3CC (IntAct/BioGRID) [PMID 26186194, 28514442, 33961781]; PPP6R1 (IntAct/BioGRID) [PMID 29568061, 36779422]; PPP6R3 (IntAct/BioGRID) [PMID 29568061, 36779422]; PRC1 (BioGRID) [PMID 26941395]; PRKAA2 (IntAct/BioGRID) [PMID 32707033]; PRKACA (IntAct/BioGRID/HPRD) [PMID 11035810, 12147701, 23602568, 29568061]; PRKACB (IntAct/BioGRID) [PMID 29568061]; PRKAR1A (IntAct/BioGRID) [PMID 23602568, 29568061, 32707033]; PRKAR1B (IntAct/BioGRID) [PMID 29568061, 36779422]; PRKAR2A (BioGRID) [PMID 12147701, 35831314]; PRKCA (BioGRID) [PMID 1324914]; PRKCB (IntAct/BioGRID/HPRD) [PMID 1324914, 25241761]; PRKCD (BIND) [PMID 15824731]; PRKCSH (BioGRID) [PMID 30711629].
GSK3B interacts with PRKCZ (IntAct/BioGRID/HPRD) [PMID 11481324, 25241761]; PRKDC (BioGRID) [PMID 15678105]; PRKN (BioGRID) [PMID 35256949]; PRKRIP1 (IntAct/BioGRID) [PMID 30824926]; PRMT3 (BioGRID) [PMID 36779422]; PRRC2C (IntAct/BioGRID) [PMID 29568061]; PRSS37 (IntAct/BioGRID) [PMID 30824926]; PRUNE1 (IntAct/BioGRID) [PMID 23455922, 29568061, 32707033, 35271311, 36779422]; PSEN1 (IntAct/BioGRID/HPRD) [PMID 10997338, 11104755, 11193155, 16814287, 17360711]; PSMC1 (BioGRID) [PMID 30711629]; PSMC2 (BioGRID) [PMID 31037147]; PSMD1 (BioGRID) [PMID 30711629]; PSMD2 (BioGRID) [PMID 30711629]; PSMD8 (IntAct/BioGRID) [PMID 30824926]; PSME3 (BioGRID) [PMID 25908095]; PTBP1 (BioGRID) [PMID 30711629]; PTBP3 (IntAct) [PMID 22575643]; PTK2 (BioGRID/HPRD) [PMID 11809746]; PTN (IntAct/BioGRID) [PMID 21900206]; PTPA (BioGRID) [PMID 26484916]; PTPN1 (IntAct/BioGRID/HPRD) [PMID 7514173]; PTPN11 (BioGRID) [PMID 22939629]; PTPN12 (BioGRID) [PMID 36779422]; PTPN13 (BioGRID) [PMID 36779422]; PXN (HPRD) [PMID 16537926].
GSK3B interacts with PYGL (BioGRID) [PMID 30711629]; QARS1 (IntAct/BioGRID) [PMID 21900206, 30711629]; QPCTL (IntAct) [PMID 17353931]; RABEP1 (BioGRID) [PMID 36779422]; RAI1 (IntAct/BioGRID) [PMID 21900206]; RAPGEF6 (BioGRID) [PMID 36779422]; RARS1 (BioGRID) [PMID 30711629]; RASAL2 (BioGRID) [PMID 36779422]; RASSF1 (BioGRID) [PMID 21910689]; RASSF8 (BioGRID) [PMID 36779422]; RBM15 (BioGRID) [PMID 21965288]; RBM28 (IntAct/BioGRID) [PMID 32707033]; RBM33 (IntAct/BioGRID) [PMID 29568061]; RBPJ (IntAct/BioGRID) [PMID 21900206]; RC3H2 (BioGRID) [PMID 36779422]; RCAN1 (IntAct/BioGRID/HPRD) [PMID 12063245, 28514442, 33961781]; RCAN2 (BioGRID) [PMID 26186194]; RCC1 (BioGRID) [PMID 36736316]; RCC2 (BioGRID) [PMID 30711629]; RECQL4 (BioGRID) [PMID 29229926]; RELA (IntAct/BioGRID) [PMID 21217772]; RELB (IntAct/BioGRID) [PMID 21217772]; RET (BioGRID) [PMID 36779422]; RGPD1 (BioGRID) [PMID 36779422]; RGPD2 (BioGRID) [PMID 36779422].
GSK3B interacts with RGS22 (IntAct) [PMID 17353931]; RICTOR (BioGRID) [PMID 21343617, 25897075]; RNF114 (BioGRID) [PMID 34729304]; RNF220 (BioGRID) [PMID 25266658]; RNF43 (BioGRID) [PMID 32965059]; RNPEP (BioGRID) [PMID 30711629]; ROBO1 (BioGRID) [PMID 36779422]; RPA1 (BioGRID) [PMID 30711629]; RPF2 (IntAct/BioGRID) [PMID 17353931]; RPL13 (IntAct/BioGRID) [PMID 30824926]; RPL36AL (IntAct/BioGRID) [PMID 21900206]; RPL39 (IntAct/BioGRID) [PMID 29568061]; RPL6 (IntAct/BioGRID) [PMID 30711629, 30824926]; RPLP0 (BioGRID) [PMID 30711629]; RPLP1 (IntAct/BioGRID) [PMID 21900206]; RPRD1B (BioGRID) [PMID 30711629]; RPS15 (IntAct/BioGRID) [PMID 30824926]; RPS18 (IntAct/BioGRID) [PMID 30824926]; RPS2 (IntAct/BioGRID) [PMID 21900206, 36779422]; RPS6KA1 (BioGRID) [PMID 19470470]; RRBP1 (BioGRID) [PMID 36779422]; RRM1 (BioGRID) [PMID 30711629]; RRP1B (IntAct/BioGRID) [PMID 32707033]; RSU1 (IntAct/BioGRID) [PMID 21900206]; RTN1 (BioGRID) [PMID 36779422].
GSK3B interacts with RUNX1T1 (BioGRID) [PMID 34369622]; RXRA (IntAct/BioGRID) [PMID 21900206]; S100A8 (IntAct/BioGRID) [PMID 30824926]; SAMHD1 (IntAct/BioGRID) [PMID 28514442, 33961781]; SAP30BP (IntAct/BioGRID) [PMID 21900206]; SCML1 (BioGRID) [PMID 36779422]; SCRIB (BioGRID) [PMID 36779422]; SDCCAG8 (HPRD) [PMID 15752768]; SEC16A (IntAct/BioGRID) [PMID 29568061, 36779422]; SEPTIN9 (BioGRID) [PMID 30711629]; SERPINB4 (IntAct/BioGRID) [PMID 30824926]; SET (BioGRID) [PMID 25128526]; SF3A1 (IntAct) [PMID 17353931]; SF3B1 (IntAct/BioGRID) [PMID 17353931]; SFPQ (IntAct/BioGRID) [PMID 20932480, 30711629]; SGK1 (HPRD) [PMID 16543730]; SGK3 (BioGRID/HPRD) [PMID 12054501, 21988832]; SIGIRR (BioGRID) [PMID 33400290]; SIPA1L1 (BioGRID) [PMID 36779422]; SIPA1L2 (BioGRID) [PMID 36779422]; SIPA1L3 (BioGRID) [PMID 36779422]; SKP1 (BioGRID) [PMID 36736316]; SLA (IntAct/BioGRID) [PMID 21900206]; SLC25A13 (BioGRID) [PMID 30711629]; SLC25A3 (BioGRID) [PMID 36779422].
GSK3B interacts with SLC25A5 (BioGRID) [PMID 36779422]; SLC3A2 (BioGRID) [PMID 30711629]; SLX4 (BioGRID) [PMID 37071664]; SMAD1 (IntAct/BioGRID) [PMID 18045539, 25241761]; SMAD3 (BioGRID) [PMID 18172167, 21310903]; SMARCA2 (IntAct) [PMID 17353931]; SMG7 (IntAct/BioGRID) [PMID 30824926]; SMN1 (IntAct/BioGRID) [PMID 17353931]; SMN2 (IntAct/BioGRID) [PMID 17353931]; SMURF2 (BioGRID) [PMID 19481076, 33168412]; SMYD2 (IntAct/BioGRID) [PMID 17353931]; SNAI1 (BIND/IntAct/BioGRID/HPRD) [PMID 15448698, 15647282, 19004823, 19411070, 20389281, 20959806 and 3 more]; SNAI2 (BioGRID) [PMID 23011797, 23851495]; SNCA (IntAct/BioGRID) [PMID 21985244, 36634849]; SNCAIP (BioGRID/HPRD) [PMID 16174773]; SND1 (BioGRID) [PMID 30711629]; SNRNP70 (IntAct/BioGRID) [PMID 17353931]; SNX2 (BioGRID) [PMID 36779422]; SNX29 (BioGRID) [PMID 36779422]; SOX10 (BioGRID) [PMID 26461473]; SOX9 (BioGRID) [PMID 27566146, 32024555]; SP1 (BioGRID) [PMID 30181396]; SP7 (IntAct/BioGRID) [PMID 25728276]; SPAG5 (IntAct/BioGRID) [PMID 29568061, 36779422]; SPI1 (BioGRID) [PMID 33188146].
GSK3B interacts with SPICE1 (IntAct/BioGRID) [PMID 20368287]; SPTBN4 (IntAct/BioGRID) [PMID 21900206]; SQSTM1 (BioGRID) [PMID 31037147, 36779422]; SREBF1 (BIND/BioGRID) [PMID 16054087, 16825193, 19126544]; SRP54 (BioGRID) [PMID 36779422]; SRP72 (BioGRID) [PMID 30711629]; SRP9 (IntAct/BioGRID) [PMID 32707033]; SRPK3 (IntAct/BioGRID) [PMID 32707033]; SSR1 (BioGRID) [PMID 30711629]; SSRP1 (BioGRID) [PMID 30711629]; SSX2IP (BioGRID) [PMID 36779422]; STAT2 (BioGRID) [PMID 31843895]; STAU2 (BioGRID) [PMID 36779422]; STK11 (BioGRID) [PMID 22270359]; STON1 (IntAct/BioGRID) [PMID 29568061, 36779422]; STRAP (IntAct/BioGRID) [PMID 17353931, 21502811]; STUB1 (BioGRID) [PMID 33431799]; STYK1 (IntAct) [PMID 23010592]; SUFU (BioGRID) [PMID 36779422]; SWAP70 (IntAct/BioGRID) [PMID 29568061]; SYAP1 (BioGRID) [PMID 36779422]; SYNE3 (BioGRID) [PMID 34079125]; SYNE4 (IntAct/BioGRID) [PMID 21900206]; SYNRG (BioGRID) [PMID 36779422]; TAFAZZIN (BioGRID) [PMID 22692215].
GSK3B interacts with TANC1 (BioGRID) [PMID 36779422]; TANK (IntAct/BioGRID) [PMID 30561431]; TBC1D4 (BioGRID) [PMID 36779422]; TBC1D8 (BioGRID) [PMID 36779422]; TBK1 (BioGRID) [PMID 26915459]; TCAP (BioGRID) [PMID 32937135]; TCP1 (BioGRID) [PMID 30711629]; TDRD3 (BioGRID) [PMID 36779422]; TEKT5 (IntAct/BioGRID) [PMID 30824926]; TEX2 (BioGRID) [PMID 36779422]; TFRC (BioGRID) [PMID 30711629]; TJP1 (BioGRID) [PMID 30711629]; TLE1 (IntAct/BioGRID) [PMID 21900206]; TLE3 (IntAct/BioGRID) [PMID 32707033]; TLR9 (IntAct/BioGRID) [PMID 30824926]; TMEM44 (IntAct/BioGRID) [PMID 21900206]; TMPO (BioGRID) [PMID 30711629]; TNFAIP3 (BioGRID) [PMID 31471107, 34729304]; TNIK (BioGRID) [PMID 36779422]; TNKS1BP1 (BioGRID) [PMID 36779422]; TNRC6A (BioGRID) [PMID 36779422]; TNRC6B (BioGRID) [PMID 36779422]; TNS3 (BioGRID) [PMID 36779422]; TONSL (IntAct/BioGRID) [PMID 21900206]; TOP2A (BioGRID) [PMID 21254166].
GSK3B interacts with TP53 (BIND/IntAct/BioGRID/HPRD) [PMID 12048243, 14523002, 14744935, 21900206]; TP53BP2 (BioGRID) [PMID 36779422]; TPGS1 (IntAct/BioGRID) [PMID 29568061]; TPPP (HPRD) [PMID 11781156]; TRAF2 (IntAct/BioGRID) [PMID 20562859, 28514442, 33961781]; TRAF6 (BioGRID) [PMID 30711629, 30806153, 31594754, 31754475]; TRAK1 (IntAct/BioGRID) [PMID 29568061, 35271311, 36779422]; TRAK2 (IntAct/BioGRID) [PMID 26186194, 28514442, 29568061, 33961781, 36779422]; TRAP1 (BioGRID) [PMID 30711629]; TRIB3 (BioGRID) [PMID 34729304, 34921867]; TRIM21 (BioGRID) [PMID 34729304]; TRIM25 (BioGRID) [PMID 30711629, 34729304]; TRIM28 (BioGRID) [PMID 30711629]; TRIM29 (IntAct) [PMID 19249679]; TRIM67 (BioGRID) [PMID 36215168]; TRIM72 (BioGRID) [PMID 36337049]; TRIO (BioGRID) [PMID 36779422]; TRIOBP (BioGRID) [PMID 31815665]; TRIP12 (BioGRID) [PMID 34729304]; TSC1 (BioGRID/HPRD) [PMID 12511557]; TSC2 (BioGRID/HPRD) [PMID 12511557, 16959574]; TSKS (IntAct/BioGRID) [PMID 28514442]; TTC28 (BioGRID) [PMID 36779422]; TTLL12 (BioGRID) [PMID 30711629]; TUBA1A (IntAct/BioGRID) [PMID 21900206, 30711629].
GSK3B interacts with TUBA1B (BioGRID) [PMID 30711629]; TUBG1 (IntAct) [PMID 17139249]; TXNL1 (BioGRID) [PMID 36779422]; TXNRD1 (BioGRID) [PMID 30711629]; U2AF1 (IntAct/BioGRID) [PMID 28514442]; UBA1 (BioGRID) [PMID 30711629]; UBC (BioGRID) [PMID 30711629]; UBE2D1 (IntAct/BioGRID) [PMID 21900206]; UBE2O (BioGRID) [PMID 36779422]; UBE3A (BioGRID) [PMID 27902311]; UBR1 (IntAct/BioGRID) [PMID 21900206]; UBR5 (IntAct/BioGRID) [PMID 21118991, 36779422]; UBXN2B (BioGRID) [PMID 26389662]; UBXN6 (IntAct/BioGRID) [PMID 21900206]; UFM1 (IntAct/BioGRID) [PMID 21900206]; UGDH (BioGRID) [PMID 30711629]; UHRF1 (BioGRID) [PMID 34729304]; UNK (BioGRID) [PMID 36779422]; UPF3A (BIND/IntAct/BioGRID/HPRD) [PMID 15231747]; USO1 (BioGRID) [PMID 36779422]; USP48 (BioGRID) [PMID 28874458, 33903120]; USP7 (BioGRID) [PMID 31519875]; UTRN (BioGRID) [PMID 36779422]; VCL (BioGRID) [PMID 30711629, 36779422]; VCP (BioGRID) [PMID 30711629].
GSK3B interacts with VCPIP1 (BioGRID) [PMID 36779422]; VIM (IntAct/BioGRID) [PMID 21900206]; VPS13D (IntAct/BioGRID) [PMID 29568061, 36779422]; VPS35 (BioGRID) [PMID 30711629]; VPS51 (IntAct/BioGRID) [PMID 21900206]; VTA1 (IntAct/BioGRID) [PMID 20368287]; VWA8 (BioGRID) [PMID 32877691]; WASHC2A (BioGRID) [PMID 36779422]; WDR5 (BioGRID) [PMID 36395886]; WDR62 (IntAct/BioGRID) [PMID 29568061, 36779422]; WIPI2 (BioGRID) [PMID 36779422]; WSB1 (IntAct/BioGRID) [PMID 21900206, 35530152]; WWC1 (BioGRID) [PMID 36779422]; XIAP (BioGRID) [PMID 19698783, 29678905]; XPNPEP1 (IntAct/BioGRID) [PMID 21900206]; XPO1 (BioGRID) [PMID 26673895, 30711629]; XPO6 (IntAct/BioGRID) [PMID 17353931]; XRCC1 (BioGRID) [PMID 30824926]; YAP1 (IntAct/BioGRID) [PMID 24976009, 29789528]; YARS1 (BioGRID) [PMID 30711629]; YBX1 (IntAct/BioGRID/HPRD) [PMID 16198352, 30824926]; YBX3 (IntAct/BioGRID) [PMID 16198352]; YTHDC2 (BioGRID) [PMID 36779422]; YWHAB (BioGRID) [PMID 36736316]; YWHAZ (IntAct/BioGRID) [PMID 12551948, 15073173, 17317006].
GSK3B interacts with ZDBF2 (BioGRID) [PMID 36779422]; ZFP91 (BioGRID) [PMID 34729304]; ZFPM1 (IntAct/BioGRID) [PMID 21988832]; ZG16B (IntAct/BioGRID) [PMID 30824926]; ZHX1 (IntAct/BioGRID) [PMID 21900206]; ZNF135 (IntAct/BioGRID) [PMID 21900206]; ZNF227 (IntAct/BioGRID) [PMID 21900206]; ZNF281 (BioGRID) [PMID 29179460]; ZNF598 (BioGRID) [PMID 34729304]; ZNF746 (IntAct/BioGRID) [PMID 21900206]; ZNRD2 (BioGRID) [PMID 33961781]; ZRANB1 (BioGRID) [PMID 35944360].
GSK3B is in a complex with APC (IntAct/CORUM) [PMID 10906131, 11157977, 14681455, 23169527, 25200911]; APC2 (IntAct) [PMID 14681455, 23169527, 25200911]; AXIN1 (IntAct/CORUM) [PMID 10906131, 11157977, 11818547, 14681455, 15972957, 23169527 and 3 more]; AXIN2 (IntAct) [PMID 14681455, 23169527, 25200911]; CDX2 (CORUM) [PMID 27470268]; CSF3R (CORUM) [PMID 23820376]; CSNK1A1 (IntAct) [PMID 14681455, 23169527, 25200911]; CTNNB1 (CORUM) [PMID 10906131, 11157977, 11818547]; DNM1L (CORUM) [PMID 25920809]; DVL1 (CORUM) [PMID 15972957]; FBXW7 (CORUM) [PMID 23820376, 27470268]; FOXM1 (CORUM) [PMID 26912724]; FRAT1 (IntAct) [PMID 14681455]; FRAT2 (IntAct) [PMID 14681455]; GID8 (CORUM) [PMID 28829046]; GSKIP (CORUM) [PMID 20007971, 25920809, 27484798]; HSP90AA1 (CORUM) [PMID 29262861]; PKM (CORUM) [PMID 29262861]; PPP2R5A (CORUM) [PMID 11818547]; PRKAR2A (CORUM) [PMID 20007971, 25920809, 27484798]; PRUNE1 (CORUM) [PMID 17103319]; TSC1 (CORUM) [PMID 15972957]; TSC2 (CORUM) [PMID 15972957].